# Encephalomyelitis Autoimmune Experimental

Organism: Homo sapiens
Source: miEAA, MNDR precursor

microRNAs (141):
hsa-mir-3130-1, hsa-mir-526a-2, hsa-let-7f-2, hsa-mir-153-1, hsa-mir-3179-3, hsa-mir-153-2, hsa-mir-376a-2, hsa-mir-181a-1, hsa-mir-1302-6, hsa-mir-9-3, hsa-mir-526a-1, hsa-mir-550a-3, hsa-mir-9-1, hsa-mir-30c-1, hsa-mir-26a-2, hsa-mir-516b-2, hsa-let-7f-1, hsa-mir-203a, hsa-mir-103a-2, hsa-mir-486-1, hsa-mir-513a-1, hsa-mir-133a-1, hsa-mir-329-2, hsa-mir-1972-1, hsa-mir-320d-1,
hsa-mir-16-1, hsa-mir-101-2, hsa-mir-509-3, hsa-mir-103b-2, hsa-mir-29b-2, hsa-mir-512-2, hsa-mir-550a-1, hsa-mir-521-2, hsa-mir-129-2, hsa-mir-3130-2, hsa-mir-16-2, hsa-mir-548d-1, hsa-mir-133a-2, hsa-mir-1302-4, hsa-mir-135a-1, hsa-mir-128-1, hsa-mir-320b-2, hsa-mir-1302-1, hsa-mir-941-3, hsa-mir-92a-2, hsa-mir-664a, hsa-mir-3179-1, hsa-mir-516a-1, hsa-mir-1302-3, hsa-mir-378d-1,
hsa-let-7a-1, hsa-mir-1184-1, hsa-mir-3179-2, hsa-mir-518a-2, hsa-mir-101-1, hsa-mir-24-1, hsa-mir-521-1, hsa-mir-513a-2, hsa-mir-24-2, hsa-mir-128-2, hsa-mir-135a-2, hsa-mir-181a-2, hsa-mir-125b-2, hsa-mir-1285-2, hsa-mir-514a-2, hsa-mir-181b-1, hsa-mir-196a-2, hsa-mir-19b-2, hsa-mir-320b-1, hsa-mir-29b-1, hsa-mir-1-1, hsa-mir-320d-2, hsa-mir-515-1, hsa-mir-129-1, hsa-let-7a-2,
hsa-mir-516a-2, hsa-mir-516b-1, hsa-mir-199a-2, hsa-mir-124-1, hsa-mir-125b-1, hsa-let-7a-3, hsa-mir-941-4, hsa-mir-199a-1, hsa-mir-218-1, hsa-mir-329-1, hsa-mir-7-1, hsa-mir-320c-1, hsa-mir-105-1, hsa-mir-194-2, hsa-mir-1302-2, hsa-mir-1233-2, hsa-mir-550b-2, hsa-mir-320c-2, hsa-mir-519a-2, hsa-mir-548a-1, hsa-mir-138-2, hsa-mir-518a-1, hsa-mir-509-2, hsa-mir-512-1, hsa-mir-124-3,
hsa-mir-663a, hsa-mir-124-2, hsa-mir-515-2, hsa-mir-450a-1, hsa-mir-451a, hsa-mir-138-1, hsa-mir-196a-1, hsa-mir-30c-2, hsa-mir-1302-8, hsa-mir-548a-2, hsa-mir-378d-2, hsa-mir-92a-1, hsa-mir-9-2, hsa-mir-550a-2, hsa-mir-103a-1, hsa-mir-371a, hsa-mir-218-2, hsa-mir-1302-7, hsa-mir-548d-2, hsa-mir-376a-1, hsa-mir-19b-1, hsa-mir-105-2, hsa-mir-550b-1, hsa-mir-548a-3, hsa-mir-103b-1,
hsa-mir-519a-1, hsa-mir-1302-5, hsa-mir-181b-2, hsa-mir-509-1, hsa-mir-514a-1, hsa-mir-7-2, hsa-mir-514a-3, hsa-mir-7-3, hsa-mir-1233-1, hsa-mir-1-2, hsa-mir-1285-1, hsa-mir-151a, hsa-mir-194-1, hsa-mir-450a-2, hsa-mir-941-1, hsa-mir-26a-1
